SU-DHL-6
Homo sapiens, Harmonizome dataset COSMIC Cell Line Gene Mutation Profiles

Set type: cell line
Association: gene-cell line associations by mutation of gene in cell line
Measurement: gene mutation by data aggregation

Genes (579):
PPL, CAPN2, ALDH1A1, TULP3, ZNF345, VPS8, ATP13A4, GREB1L, EHBP1L1, HSPA5, SYNE2, DZIP1, UACA, RPS6KA5, ABCA7, MUC12, CYFIP1, NASP, RUFY2, SLC45A4, ZNF142, DAPK1, CCDC78, MCM10, IRS4,
CNOT2, ARHGAP21, NBEA, IGF2BP2, MUC5AC, TOP2A, BNIPL, GRAP2, TTR, LRRC75A, PTPRG, CES5A, GOT1, PROM2, HVCN1, MUC19, RPF1, ANKRD30A, TNRC6C, EML5, LOXHD1, PATL1, ZNF721, TFAM, HERC2,
FHL2, MTOR, MOCOS, SSTR1, PSG6, PRKCA, RAB11FIP1, RELL1, PCDHB2, ADAM12, PXK, HCFC1, ITPR2, NINJ2, RCOR3, GALNT13, CRIPAK, CTF1, ELANE, FLNC, MAP4, SWT1, RPS3, OR51A7, KCNH4,
NCOA5, DEAF1, MTFR1L, SAR1B, PCDHGA2, PTPRB, LRFN2, GPANK1, HUWE1, ZNF184, LRRC8C, FRY, CD163, NLRP7, LRRC66, MAP1B, SERPINI1, CCDC38, FBXO8, FN1, ACTBL2, MYPN, SORT1, BRD2, STAT6,
ACO1, RFTN1, SSPN, TNRC18, ABCA13, HFM1, MAP3K9, CHN2, TTL, CXCL9, TADA1, MRM2, DNAH8, ANKAR, BCL2, ASAH2, FBXW4, FAM182B, RTL9, SLC18A1, SLC10A6, PHLDB1, TMTC3, SYNPO, H4C5,
EPHA1, OR6N1, CAMKK2, PIK3R1, HOXD8, PLEKHG1, POTEC, YBX1, ZNF99, PARP14, ZNF135, DRC1, HERC5, ZHX2, SPIDR, CCDC33, ATP2C1, TBR1, PCDHB10, RRP1B, IZUMO2, RNF170, PACRGL, ZNF157, FAT1,
ACR, FAM76A, TLK2, CTBS, MORN1, OR8B3, PCDHG@, GALNT7, EPB41L3, NDST4, TMC7, OR10A3, ZFP42, DSC2, IFT140, TSPOAP1, UXS1, EHD2, RIN1, CPQ, LAMA5, NAPRT, PJA2, TRANK1, PPP1R3C,
CNTNAP3, ATP7B, ERC2, SERINC2, MUC17, HPSE, PARP12, DOCK10, PSAPL1, ADAMTS15, CROCC, ASTN1, SLC1A3, CEBPZ, LRBA, BFSP1, GPR148, ABCB11, ADNP, ZNF311, HSPA4, FBXL22, ELF3, HNRNPCL1, NACAD,
FNDC1, TSHZ1, SLC7A4, ADGRV1, IFT57, SMARCA2, OR10Z1, NCKAP5, MMRN1, RAPH1, TBX6, TANC1, ZNF678, ADAMTS9, TLN1, HEPN1, SPMIP8, KCNC2, ANAPC5, EGFR, SMC5, TBC1D21, DNAH5, RALA, KLF6,
DES, SIPA1L2, PTPN13, TP53TG5, SIPA1L1, SYNM, NCOA6, NUCLEOLIN, PKD1L1, CRISPLD2, SH2D4B, D2HGDH, FBN2, SULT6B1, JARID2, NLRP6, OR5AC2, CTBP1, ZKSCAN3, KRT79, DLG5, NLGN1, COL12A1, ANKRD13C-DT, FCSK,
EP300, NAA35, RNF6, INSRR, AKAP13, CNGB3, PRKCB, RNF17, SPATA7, IL27RA, ATP6V0A1, CACNA1B, DNAAF5, DISP1, DNAH14, USH2A, TTN, H1-4, RABGAP1, DKK4, ACTB, CNDP1, FNIP2, CHD8, COPS4,
ROBO3, ACIN1, ASAP1, GPR137B, CLN6, DHX29, GNA13, ASXL1, CYP2A13, HASPIN, CREBBP, IDI2, RAPGEF6, MAP3K3, GRK7, CLSTN2, ZFAND5, FGFR3, PAPPA2, ZNF354A, LDHA, NKD2, USP1, ZDHHC13, RBM28,
PAXIP1, HLA-C, APBA1, TSC2, ATG2A, OR1L4, BBX, GBP1, ANKRD44, PLCD4, IL36R, OR10G7, TNFRSF1B, RSL1D1, FBXL6, PIK3CD, SYMPK, AADACL4, SLC30A9, EPB41L4A, GRM5, IFT56, H2AC14, CDC37, SLC6A18,
PRSS45P, SEL1L2, RLN3, IQSEC3, KCNJ9, PLEKHA7, SPATA20, EZH2, MED1, CTNNAL1, ANKRD62, ARHGEF10, CD28, HDAC4, LAMA1, ALKBH3, CACYBP, ARAP3, UGT2B10, SLC30A8, SLC44A2, VARS2, ZFYVE1, DGKD, GNAT1,
TP53BP1, HOOK3, ZNF714, SLC39A5, DBNL, GARIN4, TTC21B, FURIN, SLC19A3, PRDM15, CYB5R4, TEKT4, RXFP3, KDM4D, OLFM4, CD109, DEFB134, TGM6, LRP2, CPN2, RELN, TP53, FBXO47, ARFGEF1, MST1R,
NFIB, TTC12, TMED1, RPL14, KIAA0825, PEX1, DOCK2, KIF18B, KCNT2, KRT71, NAALADL2, DST, SCAND1, DNAH12, DMRTB1, SLC6A20, TMPRSS9, KIF1A, RBM38, NAP1L4, HYDIN, RGP1, PNPLA6, BAHCC1, JUNB,
SPAG9, GALC, XIRP2, HSPD1, IFNL3, XDH, EPX, ST13, BAZ2B, SPTBN1, PKHD1, HNF1B, H1-2, LRRN2, ADGRF1, FAM53C, AHNAK2, ZNF827, AGPAT4, BTBD10, RGPD3, TMEM165, SERPINI2, GFPT2, PLCZ1,
PRAM1, VANGL2, CNTROB, DENND6B, ADGRB3, ZMYM1, CLEC4M, DSEL, NNT, DDX11, ZNF611, NDN, CA4, POLR3G, NEB, OR6K3, TENM4, OR52W1, SBF2, IL4R, TAF5L, TRPM3, CAVIN4, PPP2R5B, FLNB,
SETX, TTLL12, TLE4, H2BC17, TACC2, WDR11, RAI1, IGSF3, KLHL4, FAT4, BRWD1, XRCC6, ARHGAP23, HSD11B1L, MLYCD, EPB41L1, ZNF560, CORIN, PARP15, CHODL, CUZD1, AGAP1, NMBR, TDRKH, PLEKHA1,
SAMD4A, ABCG4, EIF5B, PHACTR2, FBXW10, DCHS2, SLC2A2, SLC15A3, CLCNKA, CPAP, BTBD16, TCP10L2, YEATS2, KLK10, IQGAP1, MAP3K12, CCDC149, TAF4, BCL9L, GPT2, EHHADH, PRKACB, DSCAML1, OR13C2, PCDH17,
ACER1, MON1B, TEX10, KRTAP5-3, SHANK2, PTPRC, CBX4, ATP10A, BID, EXTL1, POU2AF1, B4GALT3, CRYBG3, GLI2, ADAM7, NUP205, ZNF837, RAVER2, WDR48, ZC3H7B, IFI44, CHSY1, PPP1R3A, SUDS3, ZNF594,
HEATR5A, BCO2, SHC1, USP14, MORC2, OPN3, ITGB3BP, TCF20, DCTN1, LILRB4, USP32, MTR, ARHGEF40, RENBP, RYR3, WDR13, TSHZ2, LUZP4, EXD2, LRRC3B, FNIP1, PLEKHA6, RHBDD2, NCSTN, USP6,
ESRRA, ZNF526, UNC5A, TAS1R1, OSGIN1, TMEM39B, LGR4, MUC5B, GNAT2, SETBP1, HTT, TLN2, LONRF2, SLITRK5, UBIAD1, HERC1, SPATS2L, KMT2D, LRP6, KAT6A, MYH1, TVP23A, MEFV, GRK4, ARHGEF10L,
MARVELD2, NR3C2, ANKRD36, ZSCAN2
